squalene synthase [NAD(P)H] activity
Arabidopsis thaliana, Gene Ontology annotations

Catalysis of the reaction: 2 (2E,6E)-farnesyl diphosphate + H+ + NAD(P)H = 2 diphosphate + NAD(P)+ + squalene.

Identifier: GO:0051996
Synonyms: presqualene synthase activity; presqualene-diphosphate synthase activity; squalene synthase activity
Parent terms: is a prenyltransferase activity
Aspect: molecular function
Evidence codes: IBA biological aspect of ancestor; IDA direct assay; IEA electronic annotation

Genes annotated directly (3):
- PSY (PHYTOENE SYNTHASE): enables, IEA
- SQS1 (squalene synthase 1): enables, IDA PMID:18236008; IDA PMID:7892265; IEA; IBA
- SQS2 (squalene synthase 2): enables, IDA PMID:9363754; IBA

Shown not to apply (1):
- SQS2 : enables, IDA PMID:18236008
